Organism: Homo sapiens
Source: KEA3, PhosD.All library
Content: substrates predicted by PhosD

Predicted substrates (189):
ABI1, ABL2, AFAP1, AKAP13, AKTIP, ALX4, APC, ARAF, ARHGEF1, ARHGEF11, ARHGEF12, ARHGEF28, ARRB1, ASAP1, ATR, AURKA, BMPR2, BRAF, BTK, BTRC, CACNB2, CAMKK2, CASK, CBL, CBLC,
CDK1, CDK16, CDK6, CDK7, CHD3, CHD7, CHUK, CISH, CLTC, CSF2RB, CSK, CSNK1A1, CSNK1G2, CTNNB1, CUL9, CYTH2, DAAM1, DAB2, DCAF7, DNM2, DNMT1, DOK1, DYRK1A, DYRK1B, EED,
EEF2K, EGFR, EPB41, ERBB2, EZH2, FGR, FHL1, FN1, GATA4, GNA12, GNA13, GNB1, GNB3, GRB2, GRK2, GSK3A, GSK3B, HCLS1, HHEX, HOXA3, HOXC4, HTT, HUWE1, IFNAR1, IFNAR2,
IKBKB, IL3RA, INPP5D, ITCH, JUP, KCNJ12, KDM1A, KIT, LCK, LIMK1, LIMS1, LMO4, LRRK2, LYN, MAP3K3, MAP3K5, MAPK14, MAPK6, MAPK8, MAPK9, MEOX1, MET, MID1, MTA1, MTA2,
NCAM1, NEDD4L, NFKB1, NOXA1, NSD2, NUMB, NXPE4, PASK, PAX3, PAX6, PDLIM5, PDLIM7, PDPK1, PDS5A, PDS5B, PHLPP1, PHLPP2, PHOX2A, PIK3CG, PIK3R1, PKN1, POU2F1, POU3F2, POU3F3, POU5F1,
PPP2R1A, PRKACA, PRKACB, PRKACG, PRKCA, PRKCB, PRKCD, PRKCE, PRKD2, PRRX1, PRRX2, PSG3, PTK2, PTPN11, PTPN13, PTPN3, RACK1, RAD23A, RAE1, RAF1, RASGRP3, RBBP4, RBBP7, RELA, RNF31,
SBK1, SH3GLB1, SH3KBP1, SIK1, SIX3, SMURF1, SMURF2, SORBS3, SOX10, SOX2, SPTAN1, SPTBN1, SRC, STAG1, STAG2, STAT3, STK11, SYK, SYT6, TEC, TERF1, TIAM1, TP53, TP73, TRAF7,
TRIP10, TRIP12, UBASH3A, UBE2I, UBE2L3, UBE2S, VASP, WAPL, WAS, WASL, WWP1, WWP2, XPO1, ZEB2

Kinase: PXK (PX domain containing serine/threonine kinase like)
